# ELF2

Organism: Homo sapiens
Source: Harmonizome dataset Pathway Commons Protein-Protein Interactions
Set type: interacting protein
Association: protein-protein associations from low-throughput or high-throughput protein-protein interaction data
Measurement: association by data aggregation

E74-like factor 2 (ets domain transcription factor).  (NCBI Entrez Gene Database, 1998)

Genes (513):
MACF1, DNM2, NDC80, PRPF3, USP10, KIF4A, ILF2, KIF21A, RAVER1, WRNIP1, CCT8, SF3B1, LAS1L, NF1, SEPTIN9, IPO9, BCAS2, NRG1, BAP1, ACTL6A, CDC20, EXOC7, KNL1, PPFIA1, XPO5,
TRUB1, EWSR1, TUBGCP4, BCLAF1, ANAPC2, MAP7, SCAF8, PRP4K, SPTBN1, MTREX, DIAPH1, TNFAIP2, PTBP1, EIF3G, DDX6, GAPDH, EEF1A1, HNRNPH1, GNB3, CCT5, CCT6A, OXSR1, ETV6, PRKDC, TWF1,
NAT10, CTNND1, CDK9, DDX19A, ARGLU1, SCRIB, PELO, VIM, ANXA7, PUM1, DYNC1LI2, SF3B2, TSG101, ERAL1, DDX47, DDX41, PDLIM7, DSP, GEMIN4, MAPK7, INTS3, BUB1B, CHD1L, NIBAN2, ETF1,
MED16, CCT4, USP24, PNN, U2AF1, SNX12, MAD1L1, KIF11, ELP1, NUDC, SNRNP200, YLPM1, SMARCE1, KDM1A, EIF3I, PSMD13, EIF4A2, RPS6KB2, UBA5, LENG9, YEATS4, RPL22, SHC1, NUDT21, SMARCD1,
FASN, SPTAN1, TIAL1, TUBA4A, DTYMK, GTPBP1, SNW1, MAPK3, PFKP, KIF2C, UBL4A, RTCB, SMARCAD1, NUP93, HNRNPC, ACTR2, SNRPA, RFC5, CLINT1, NUP155, NCAPH, SNAPC4, SMARCC2, BZW1, SHROOM3,
NBN, FUS, RFC2, DDX39A, EIF5B, SRP54, STAG2, RPLP0, RUVBL1, RUNX1, WDR33, KANSL1, PSMC1, APP, CARD10, TUBG1, LMO2, RBBP4, VPS51, SF3A3, MED12L, SMARCC1, RBMX, ARID1A, GTF3C5,
SFPQ, MELK, CDC16, PTBP2, LRWD1, BRD8, NCOR1, EHD1, SNRPA1, HSP90B1, XRN2, VPS33B, RALY, KPNB1, GCN1, ARCN1, TUBGCP3, PSTPIP2, SNRNP70, SENP3, SRSF4, HAUS7, HIC2, GATAD2A, SYMPK,
CCT2, PAK4, SF3A2, ECT2, GNAS, EIF2AK2, MYO15B, TUBGCP2, ELAVL1, AURKB, HSPB1, CNOT12, RFX5, THAP1, BRD2, EIF2B4, TBL1XR1, DNAJA1, ARHGEF2, ACTR1A, LIMS1, SNX2, GPS2, ARFIP1, COPG1,
SIN3A, WDR18, UBE2M, TRAP1, PRCC, VPS33A, AKAP8, NELFB, PLEC, TUBB, CUL1, PSMD3, PSMD11, SRRM1, TAF5L, CHEK1, RPS6KA4, GEMIN6, SEC24C, MYH9, UPF1, RBM17, RBM45, SEH1L, PARVB,
CSE1L, PLK1, CLASP1, ROCK2, SMC2, AP1B1, EIF2S3, RAD50, STAB1, HNRNPM, MTA3, IPO7, TRRAP, FERMT1, MAPK15, VPS36, EPS8L2, CDC73, HSP90AA1, ZBTB7C, ORC3, HBS1L, SEC23A, SART1, ANAPC1,
SNRPD3, GOLGB1, EFTUD2, U2AF2, HDLBP, ENAH, PCBP1, BAZ1A, ABCF1, DCTN2, GMPS, EIF3B, FANCI, CCNB1, PSMC3, PPP2R1A, PCBP2, MAPK6, SNRPD1, LRRC40, RBM4, DDX19B, DEPDC7, PSMC6, TAF15,
SFI1, SF3B3, NPM1, ADNP, ZNF638, HNRNPU, COPB1, SUGT1, PSMD1, USO1, TRIM28, SETX, ABCF3, UBC, PCNT, CCT7, BRD4, RCOR1, TANC2, CCT3, PICALM, MARK2, SCYL2, ERCC1, SMC4,
RBM39, FHOD1, PRPF19, PHGDH, COPG2, DOCK8, TPX2, UPF2, RAD18, EXOSC10, DIDO1, TUBB4B, TLN1, BUB3, SNRPE, DYNC1H1, U2SURP, UBE2N, SSUH2, EIF4A1, PARP1, SREK1, PPM1D, POLR1C, SRSF1,
USP39, HELLS, SMARCA5, POLR3D, COPA, RFC4, STK24, TARDBP, TRIM21, CPSF2, SUMO1, PTBP3, NSF, BUB1, NACC1, DDX17, UMPS, MVP, HLTF, LMNA, ANAPC7, MAP2K4, RPL31, UNC45A, PKN2,
DMAP1, NFKB2, MAPK8, HSPA5, MRE11, SRP68, RNF130, CKAP5, ANLN, HUWE1, ZBTB32, TPR, TLN2, TCP1, HSPA12A, MPP2, EHMT1, HSP90AB1, CDC27, TUBA1C, YWHAE, RANBP2, MED12, PFKM, MAGEE2,
CWC15, SMARCB1, GSDME, KHDRBS1, EIF4G2, EDC4, BTAF1, CTNNA1, IPO5, KPNA2, RFX1, EXOC5, EIF2D, UCHL5, NSUN5, HIRA, HSPA6, PSMC4, SUPT16H, THRAP3, STAT3, CPSF3, PSMD12, SMN2, SUMO2,
INTS8, EPB41L3, HSPA8, GULP1, DRG1, GTF3C2, RBBP5, NIPBL, UBE2S, CDC5L, MATR3, LRRC1, POLD1, PSMC2, RFC3, HNRNPK, HIP1R, COPB2, BID, RUVBL2, IQGAP1, DYNC1LI1, TMPO, NCAPD2, SMC3,
ANXA11, MAP2K7, MDN1, MYBBP1A, TRMT1L, FANCD2, EHD4, DOCK5, MED4, ORC2, RPL13, MSH2, EIF4A3, SRSF7, CHERP, CPSF7, ITPK1, GTF2I, LMO7, FAF1, CAPG, CDKN2AIP, RPL24, EXOC2, SRP72,
PLRG1, CAPZA1, CNOT10, SF3A1, RNF32-DT, RANGAP1, RNF17, RXRB, CDC23, SNRNP40, BRD7, NUF2, NONO, RPS13, DNM1L, ZC3HC1, PRPF8, AFG2A, RIF1, TMOD3, HDAC2, NUP107, CNOT1, DDX42, TRIP13,
DDX5, INTS6, PPP1CA, SMCHD1, TNPO1, MAPK1, DDB1, COPS5, HNRNPF, UBN1, INTS1, SPEN, PSMC5, FEN1, PRPF6, ARHGEF1, EXOC4, HDAC1, ERCC6L, DDX3X, CSTF3, PSMD2, SMC1A, POLR3E, RBM7,
MSH6, EPPK1, CNOT3, CHD8, PARVA, DDX39B, RACGAP1, AHNAK, ACTB, HSPD1, MTA2, HNRNPA2B1, RBBP7

Link: http://www.ncbi.nlm.nih.gov/gene/1998
